Palmitoyl-(protein) hydrolases (PHYD)
Drosophila melanogaster, FlyBase gene groups

Identifier: FBgg0001538
Parent terms: subgroup of Thiolester hydrolases (SHYD)

Members (5):
- Apt1 (Acyl-protein thioesterase 1)
- Bem46 (Bem46)
- CG33096 (uncharacterized protein)
- CG6567 (uncharacterized protein)
- Ppt1 (Palmitoyl-protein thioesterase 1)
